Organism: Drosophila melanogaster
Source: FlyEnrichr library GO Biological Process GeneRIF Predicted zscore
Set type: genes predicted for the term from their co-expression with genes already linked to it

Genes (37):
asl, Atg16, atms, aurB, ball, Bub3, BubR1, cos, CSN6, Eb1, FLASH, gammaTub23C, Gen, HDAC1, HDAC3, IntS14, Kebab, Klp67A, mei-S332, Mlf, Mt2, Myb, pea, polo, pont,
Prp19, rept, SAK, Sce, sti, Su(var)205, sub, tant, thoc5, U2af50, YL-1, ZIPIC

Gene set: organelle organization (GO:0006996)
